# Lamb/mutton intake 1379

Organism: Homo sapiens
Source: Enrichr library UK Biobank GWAS v1
Set type: genes mapped to variants associated with a trait
Resource: https://www.ukbiobank.ac.uk/tag/gwas/

Genes (17):
ALKAL2, APOE, CCDC171, FGF21, HS3ST5, KIRREL3, MEF2C, NAALADL2, NEGR1, OLFM4, PKHD1, PRR20A, PSMD7, RBFOX1, RND3, SLC16A7, ZC3H7B
